microRNA set: NONHSAG037186
Species: Homo sapiens
Database: miEAA, NPInter mature

microRNAs (1):
hsa-miR-425-5p
